Organism: Homo sapiens
Source: Harmonizome dataset TISSUES Text-mining Tissue Protein Expression Evidence Scores
Set type: tissue
Association: protein-tissue associations from automated text-mining of biomedical literature
Measurement: association by text-mining

Genes (83):
- PDILT (protein disulfide isomerase like, testis expressed)
- CALR3 (calreticulin 3)
- DPY30 (dpy-30 histone methyltransferase complex regulatory subunit)
- SLC25A31 (solute carrier family 25 member 31)
- BDH2 (3-hydroxybutyrate dehydrogenase 2)
- CLGN (calmegin)
- BAIAP2 (BAR/IMD domain containing adaptor protein 2)
- BASP1 (brain abundant membrane attached signal protein 1)
- AXIN2 (axin 2)
- NANOS3 (nanos C2HC-type zinc finger 3)
- DPP9 (dipeptidyl peptidase 9)
- SGSM3 (small G protein signaling modulator 3)
- NDUFAB1 (NADH:ubiquinone oxidoreductase subunit AB1)
- DPP8 (dipeptidyl peptidase 8)
- HVCN1 (hydrogen voltage gated channel 1)
- FXYD5 (FXYD domain containing ion transport regulator 5)
- SPAM1 (sperm adhesion molecule 1)
- MTBP (MDM2 binding protein)
- CLEC2A (C-type lectin domain family 2 member A)
- BBOX1 (gamma-butyrobetaine hydroxylase 1)
- TCN2 (transcobalamin 2)
- ASGR2 (asialoglycoprotein receptor 2)
- ASGR1 (asialoglycoprotein receptor 1)
- BCHE (butyrylcholinesterase)
- EEF1A1P6 (eukaryotic translation elongation factor 1 alpha 1 pseudogene 6)
- SOCS2 (suppressor of cytokine signaling 2)
- ZP3 (zona pellucida glycoprotein 3)
- PHB2 (prohibitin 2)
- FOXL2 (forkhead box L2)
- EEF1A1 (eukaryotic translation elongation factor 1 alpha 1)
- MARCKS (myristoylated alanine rich protein kinase C substrate)
- ACP3 (acid phosphatase 3)
- PNLIP (pancreatic lipase)
- SLC6A7 (solute carrier family 6 member 7)
- PHLPP1 (PH domain and leucine rich repeat protein phosphatase 1)
- MTR (5-methyltetrahydrofolate-homocysteine methyltransferase)
- MDH2 (malate dehydrogenase 2)
- MDH1 (malate dehydrogenase 1)
- HMGA2 (high mobility group AT-hook 2)
- ACE (angiotensin I converting enzyme)
- RBBP9 (RB binding protein 9, serine hydrolase)
- CD63 (CD63 molecule)
- POLR2A (RNA polymerase II subunit A)
- MSH6 (mutS homolog 6)
- USH1C (USH1 protein network component harmonin)
- CASR (calcium sensing receptor)
- CLEC3A (C-type lectin domain family 3 member A)
- CENPB (centromere protein B)
- CLEC2B (C-type lectin domain family 2 member B)
- CLEC10A (C-type lectin domain containing 10A)
- LAX1 (lymphocyte transmembrane adaptor 1)
- HEXD (hexosaminidase D)
- GSTA3 (glutathione S-transferase alpha 3)
- GSTA4 (glutathione S-transferase alpha 4)
- GSTA2 (glutathione S-transferase alpha 2)
- FGD1 (FYVE, RhoGEF and PH domain containing 1)
- HAND2 (heart and neural crest derivatives expressed 2)
- MMD (monocyte to macrophage differentiation associated)
- ENO3 (enolase 3)
- CBS (cystathionine beta-synthase)
- GSTA1 (glutathione S-transferase alpha 1)
- MGAM (maltase-glucoamylase)
- DNTT (DNA nucleotidylexotransferase)
- HMGCR (3-hydroxy-3-methylglutaryl-CoA reductase)
- HK1 (hexokinase 1)
- HES5 (hes family bHLH transcription factor 5)
- SLC30A1 (solute carrier family 30 member 1)
- NME1-NME2 (NME1-NME2 readthrough)
- EGFR (epidermal growth factor receptor)
- GGT1 (gamma-glutamyltransferase 1)
- RNASEH2A (ribonuclease H2 subunit A)
- CASP9 (caspase 9)
- NME2 (NME/NM23 nucleoside diphosphate kinase 2)
- CASP8 (caspase 8)
- H2AX (H2A.X variant histone)
- CA2 (carbonic anhydrase 2)
- ALB (albumin)
- CALM3 (calmodulin 3)
- CALM2 (calmodulin 2)
- CALM1 (calmodulin 1)
- GPX5 (glutathione peroxidase 5)
- CSN1S1 (casein alpha s1)
- GPX4 (glutathione peroxidase 4)

Set: fruit body
Any specialized structure which bears or contains sexually or asexually derived spores. (BRENDA Tissue and Enzyme Source Ontology, BTO_0000487)
